Organism: Rattus norvegicus
Source: Rat Genome Database disease ontology annotations
Evidence codes: ISO sequence orthology; ISS sequence or structural similarity

Genes annotated directly (1):
- Glis2 (GLIS family zinc finger 2): ISO from CTD; ISO from OMIM; ISO from ClinVar PMID:25741868; 1 more

Disease: nephronophthisis 7
A nephronophthisis that has material basis in homozygous mutation in the GLIS2 gene on chromosome 16p13.
Identifier: DOID:0111116
Synonyms: NPHP7
Parent terms: is a nephronophthisis
